Disease: GLYCINE ENCEPHALOPATHY WITH NORMAL SERUM GLYCINE
Species: Homo sapiens
Database: Rat Genome Database disease ontology annotations
Description: A severe metabolic disorder characterized by arthrogryposis multiplex congenita, joint hyperlaxity, lack of neonatal respiratory effort, axial hypotonia, hypertonia with pronounced clonus, and delayed psychomotor development. (OMIM)
Identifier: DOID:9007710
Synonyms: ATYPICAL GLYCINE ENCEPHALOPATHY
Parent terms: is a glycine encephalopathy
Evidence codes: IAGP association of genotype and phenotype

Genes annotated directly (1):
- SLC6A9 (solute carrier family 6 member 9): IAGP from ClinVar PMID:27481395; IAGP from ClinVar PMID:27773429; IAGP from ClinVar PMID:28492532 | susceptibility, IAGP from OMIM
